GO term: regulation of extracellular matrix constituent secretion
Species: Danio rerio
Database: Gene Ontology annotations
Description: Any process that modulates the rate, frequency, or extent of the controlled release of molecules that form the extracellular matrix, including carbohydrates and glycoproteins by a cell or a group of cells.
Identifier: GO:0003330
Parent terms: is a regulation of extracellular matrix organization; is a regulation of secretion by cell
Regulates: regulates extracellular matrix constituent secretion
Child terms with annotated genes: positive regulation of extracellular matrix constituent secretion (1)
Aspect: biological process
Evidence codes: IMP mutant phenotype

Genes annotated directly (1):
- creb3l2 (cAMP responsive element binding protein 3 like 2): acts upstream of or within, IMP PMID:21729877

Further genes annotated to more specific terms (1):
ier3ip1
